Organism: Homo sapiens
Source: Harmonizome dataset GeneRIF Biological Term Annotations
Set type: biological term
Association: gene-biological term associations from literature-supported statements describing functions of genes
Measurement: association by literature curation

Genes (350):
AATF, ABCA1, ABCB1, ABCG2, ABL1, ACE, ACTN2, ACTN3, ADAM10, ADAM17, ADAMTS1, ADAMTS13, ADAMTS15, ADAMTS5, ADAMTS9, ADCY2, ADIPOQ, AGER, AHRR, AICDA, AIRE, AKAP10, AKT1, ALS2, AP3D1,
APOA1, APOE, APP, AQP2, AR, ARF1, ARF6, ARFRP1, ARL4A, ASAP1, ATG4B, ATP7A, BACE1, BCAP31, BCR, BIRC5, BRAF, BST2, CAV1, CBLN1, CCN1, CCN2, CCND2, CCNE1, CCR4,
CCR5, CD19, CD209, CD24, CD27, CD4, CD44, CD6, CD74, CD79A, CD79B, CD99, CDKL5, CDX2, CFLAR, CFTR, CLEC12A, COL6A1, COMMD1, CRP, CSF2, CTLA4, CTNNB1, CX3CL1, CXCL13,
CXCL8, CXCR2, CXCR3, CYBB, DNAAF2, DNM2, DYRK1A, DYRK1B, E4F1, EGFR, EHD1, EHD3, EHD4, EIF5A, ELAVL1, ELOVL5, ENG, ENPP3, ERAP1, ERBB2, ERGIC3, ERO1A, ERP44, F5, FASTKD2,
FBLN5, FCGRT, FGF1, FGF2, FGFR1, FGFR2, FGFR3, FGFR4, FHL2, FHOD1, FKBP8, FLT1, FOLH1, FURIN, FXN, GAL, GATA1, GBF1, GDF15, GGA1, GJA1, GLI1, GMNN, GNB1, GNE,
GNG2, GPHN, GPLD1, GPX7, GSK3B, GSTT1, HAMP, HDC, HES1, HIF1A, HLA-A, HLA-G, HMOX1, HNRNPD, HPSE, HSP90B1, HSPA5, ICAM1, ICOS, IDH1, IDH2, IGF1, IGF1R, IGFBP3, IHH,
IKBKG, IL10, IL13, IL15, IL18, IL1B, IL1R1, IL3, IL6, IL7, IL7R, INPP5B, INSL3, INSRR, IRF3, ISCU, ITGAL, ITGAM, JAK2, JAM3, KCNE1, KCNH2, KCNK1, KCNQ1, KDR,
KITLG, KLF2, KLF6, KLK2, KLK3, KLRC2, KLRD1, KMT2A, KRAS, L1CAM, LCK, LDLR, LEP, LMTK2, LNPEP, LRP1, LRRK2, MAF, MAL2, MAP1LC3A, MAPT, MCL1, MCRS1, MET, MICALL1,
MIR134, MIR17HG, MIR21, MIR490, MLC1, MMP14, MSRA, MTOR, MYO6, NGFR, NOS3, NPC1, NPC2, NTRK1, NUCB2, OFD1, ONECUT1, OPRL1, PDIA2, PDX1, PECAM1, PEX5, PI4KB, PIK3C2A, PIKFYVE,
PKP4, PLA2G6, PLCB3, PLG, PMAIP1, PMEL, PML, POU5F1, PPARG, PRDX4, PRKCA, PRKCD, PRKCE, PRKCG, PRKCH, PRKD1, PRNP, PROM1, PRSS8, PSMA7, PSMG1, PTEN, PTGS2, PTK7, PTPN1,
PTPN9, PVR, PXN, RAB11A, RAB11B, RAB11FIP1, RAB11FIP3, RAB11FIP4, RAB4A, RAB5A, RAB9A, RAC1, RALA, RB1, RBSN, RGR, RHEB, RNASE2, RPLP1, RPLP2, RXRA, S1PR1, SAFB, SEC23IP, SELL,
SERPINB6, SERPINE1, SFN, SFTPC, SHH, SLC11A2, SLC23A1, SLC23A2, SLC31A1, SLC38A2, SMARCD2, SMPD1, SNAI1, SORL1, SORT1, SOX9, SPARC, SPATS2L, SRC, SRSF2, ST14, STARD3NL, STARD4, STAT3, STX5,
SYVN1, TAGLN, TAGLN2, TAP1, TBX21, TCF7L2, TERT, TGFA, TGFB1, TGFB2, TGIF1, THBS2, THRA, TICAM2, TIMP2, TIMP3, TLE2, TLR3, TLR4, TLR9, TNF, TNFRSF13B, TNFRSF13C, TNFRSF17, TNFSF13,
TNFSF13B, TP53, TP73, TPST1, TRAF6, TRD, TRPM4, TRPV1, TSHR, TTPA, TWIST1, TXNRD1, UBE2I, VCAN, VEGFA, VPS45, VWF, WAS, WIF1, WWOX, YIPF5, ZAP70, ZDHHC9, ZEB1, ZFP36

Set: compartment
